SOX13 (Homo sapiens): relations recorded in curated interaction databases

SOX13 interacts with APBA3 (IntAct) [PMID 26948053]; CEP72 (BioGRID) [PMID 33961781]; CEP85 (IntAct/BioGRID) [PMID 26186194, 28514442, 33961781]; CLEC12A (IntAct/BioGRID) [PMID 26186194, 28514442, 33961781]; CTBP2 (IntAct/BioGRID) [PMID 21988832, 30585266, 32296183, 33961781]; ESR2 (BioGRID) [PMID 29509190]; FBXO28 (BioGRID) [PMID 33961781]; FEV (IntAct/BioGRID) [PMID 35140242]; H1-5 (BioGRID) [PMID 33961781]; HNF1B (IntAct/BioGRID) [PMID 35140242]; INO80B (IntAct/BioGRID) [PMID 32296183]; KCTD20 (BioGRID) [PMID 33961781]; MECOM (BioGRID) [PMID 23858473]; MGME1 (BioGRID) [PMID 33961781]; NUP62 (BioGRID) [PMID 33961781]; PRKAG1 (BioGRID) [PMID 31900314]; SMAD7 (IntAct/BioGRID/HPRD) [PMID 15231748]; SOX11 (BioGRID) [PMID 33961781]; SOX5 (IntAct/BioGRID) [PMID 28514442, 33961781, 35140242]; SOX6 (IntAct/BioGRID) [PMID 33961781, 35140242]; TRAF2 (IntAct/BioGRID) [PMID 32296183]; TRIM25 (BioGRID) [PMID 29117863]; TXLNB (IntAct/BioGRID) [PMID 32296183]; VEZF1 (IntAct/BioGRID) [PMID 32296183]; XPO1 (BioGRID) [PMID 26673895].
SOX13 interacts with YTHDC1 (BioGRID) [PMID 21988832]; ZBTB2 (BioGRID) [PMID 33301849]; ZNF587 (IntAct/BioGRID) [PMID 32296183]; ZNF7 (BioGRID) [PMID 33961781]; ZNF773 (BioGRID) [PMID 33961781].